# KEGG_MAPK_SIGNALING_PATHWAY

Organism: Homo sapiens
Source: MSigDB 2026.2.Hs, KEGG legacy pathways

MAPK signaling pathway. The mitogen-activated protein kinase (MAPK) cascade is a highly conserved module that is involved in various cellular functions, including cell proliferation, differentiation and migration. Mammals express at least four distinctly regulated groups of MAPKs, extracellular signal-related kinases (ERK)-1/2, Jun amino-terminal kinases (JNK1/2/3), p38 proteins (p38alpha/beta/gamma/delta) and ERK5, that are activated by specific MAPKKs: MEK1/2 for ERK1/2, MKK3/6 for the p38, MKK4/7 (JNKK1/2) for the JNKs, and MEK5 for ERK5. Each MAPKK, however, can be activated by more than one MAPKKK, increasing the complexity and diversity of MAPK signalling. Presumably each MAPKKK confers responsiveness to distinct stimuli. For example, activation of ERK1/2 by growth factors depends on the MAPKKK c-Raf, but other MAPKKKs may activate ERK1/2 in response to pro-inflammatory stimuli.

Members (267):
AKT1 AKT2 AKT3 ARRB1 ARRB2 ATF2 ATF4 BDNF BRAF CACNA1A CACNA1B CACNA1C CACNA1D CACNA1E CACNA1F CACNA1G CACNA1H CACNA1I CACNA1S CACNA2D1 CACNA2D2 CACNA2D3 CACNA2D4 CACNB1 CACNB2
CACNB3 CACNB4 CACNG1 CACNG2 CACNG3 CACNG4 CACNG5 CACNG6 CACNG7 CACNG8 CASP3 CD14 CDC25B CDC42 CHP1 CHP2 CHUK CRK CRKL DAXX DDIT3 DUSP1 DUSP10 DUSP14 DUSP16
DUSP2 DUSP3 DUSP4 DUSP5 DUSP6 DUSP7 DUSP8 DUSP9 ECSIT EGF EGFR ELK1 ELK4 FAS FASLG FGF1 FGF10 FGF11 FGF12 FGF13 FGF14 FGF16 FGF17 FGF18 FGF19
FGF2 FGF20 FGF21 FGF22 FGF23 FGF3 FGF4 FGF5 FGF6 FGF7 FGF8 FGF9 FGFR1 FGFR2 FGFR3 FGFR4 FLNA FLNB FLNC FOS GADD45A GADD45B GADD45G GNA12 GNG12
GRB2 HRAS HSPA1A HSPA1B HSPA1L HSPA2 HSPA6 HSPA8 HSPB1 IKBKB IKBKG IL1A IL1B IL1R1 IL1R2 JMJD7-PLA2G4B JUN JUND KRAS LAMTOR3 MAP2K1 MAP2K2 MAP2K3 MAP2K4 MAP2K5
MAP2K6 MAP2K7 MAP3K1 MAP3K11 MAP3K12 MAP3K13 MAP3K14 MAP3K2 MAP3K20 MAP3K3 MAP3K4 MAP3K5 MAP3K6 MAP3K7 MAP3K8 MAP4K1 MAP4K2 MAP4K3 MAP4K4 MAPK1 MAPK10 MAPK11 MAPK12 MAPK13 MAPK14
MAPK3 MAPK7 MAPK8 MAPK8IP1 MAPK8IP2 MAPK8IP3 MAPK9 MAPKAPK2 MAPKAPK3 MAPKAPK5 MAPT MAX MECOM MEF2C MKNK1 MKNK2 MOS MRAS MYC NF1 NFATC2 NFATC4 NFKB1 NFKB2 NGF
NLK NR4A1 NRAS NTF3 NTF4 NTRK1 NTRK2 PAK1 PAK2 PDGFA PDGFB PDGFRA PDGFRB PLA2G10 PLA2G12A PLA2G12B PLA2G1B PLA2G2A PLA2G2C PLA2G2D PLA2G2E PLA2G2F PLA2G3 PLA2G4A PLA2G4B
PLA2G4E PLA2G5 PLA2G6 PPM1A PPM1B PPP3CA PPP3CB PPP3CC PPP3R1 PPP3R2 PPP5C PRKACA PRKACB PRKACG PRKCA PRKCB PRKCG PRKX PTPN5 PTPN7 PTPRR RAC1 RAC2 RAC3 RAF1
RAP1A RAP1B RAPGEF2 RASA1 RASA2 RASGRF1 RASGRF2 RASGRP1 RASGRP2 RASGRP3 RASGRP4 RELA RELB RPS6KA1 RPS6KA2 RPS6KA3 RPS6KA4 RPS6KA5 RPS6KA6 RRAS RRAS2 SOS1 SOS2 SRF STK3
STK4 STMN1 TAB1 TAB2 TAOK1 TAOK2 TAOK3 TGFB1 TGFB2 TGFB3 TGFBR1 TGFBR2 TNF TNFRSF1A TP53 TRAF2 TRAF6

Exact source: hsa04010
